TSPAN8 (Homo sapiens): relations recorded in curated interaction databases

TSPAN8 interacts with ABCB7 (BioGRID) [PMID 33961781]; AGPAT3 (BioGRID) [PMID 33961781]; AGPAT4 (BioGRID) [PMID 33961781]; ALG11 (BioGRID) [PMID 33961781]; ARL6IP1 (BioGRID) [PMID 33961781]; ARV1 (BioGRID) [PMID 33961781]; ATP9B (BioGRID) [PMID 33961781]; CIB1 (BioGRID) [PMID 33961781]; CNNM3 (BioGRID) [PMID 33961781]; CPT1A (BioGRID) [PMID 33961781]; CYFIP2 (BioGRID) [PMID 33961781]; DGAT1 (BioGRID) [PMID 33961781]; FAM210B (BioGRID) [PMID 33961781]; FAM241A (BioGRID) [PMID 33961781]; FAM241B (BioGRID) [PMID 33961781]; FITM2 (BioGRID) [PMID 33961781]; GPAA1 (BioGRID) [PMID 33961781]; GPAT4 (BioGRID) [PMID 33961781]; HAL (BioGRID) [PMID 33961781]; HSDL1 (BioGRID) [PMID 33961781]; IST1 (BioGRID) [PMID 33961781]; KDELR1 (BioGRID) [PMID 33961781]; LCLAT1 (BioGRID) [PMID 33961781]; LETMD1 (BioGRID) [PMID 33961781]; LMAN2L (BioGRID) [PMID 33961781].
TSPAN8 interacts with LPCAT3 (BioGRID) [PMID 33961781]; MEP1B (IntAct/BioGRID) [PMID 27180358]; MGAT2 (BioGRID) [PMID 33961781]; MPDU1 (BioGRID) [PMID 33961781]; NEMP1 (BioGRID) [PMID 33961781]; NSUN5 (BioGRID) [PMID 33961781]; PCYOX1 (BioGRID) [PMID 33961781]; PGAP4 (BioGRID) [PMID 33961781]; PIGS (BioGRID) [PMID 33961781]; PIGT (BioGRID) [PMID 33961781]; PNLIPRP1 (IntAct/BioGRID) [PMID 32296183]; POF1B (BioGRID) [PMID 33961781]; POTEF (BioGRID) [PMID 33961781]; PTCH1 (BioGRID) [PMID 31253779]; PXMP2 (BioGRID) [PMID 33961781]; REEP4 (BioGRID) [PMID 33961781]; RER1 (BioGRID) [PMID 33961781]; RETREG3 (BioGRID) [PMID 33961781]; SCAMP3 (BioGRID) [PMID 33961781]; SEC61A2 (BioGRID) [PMID 33961781]; SERPINA12 (BioGRID) [PMID 33961781]; SHH (BioGRID) [PMID 31253779]; SLC19A2 (BioGRID) [PMID 33961781]; SLC25A17 (BioGRID) [PMID 33961781]; SLC25A52 (BioGRID) [PMID 33961781].
TSPAN8 interacts with SLC30A3 (BioGRID) [PMID 33961781]; SLC30A7 (BioGRID) [PMID 33961781]; SLC35E1 (BioGRID) [PMID 33961781]; SLC38A7 (IntAct/BioGRID) [PMID 32296183]; SLC5A3 (BioGRID) [PMID 33961781]; SNX19 (BioGRID) [PMID 33961781]; STX2 (IntAct/BioGRID) [PMID 32296183]; TAP1 (BioGRID) [PMID 33961781]; TELO2 (BioGRID) [PMID 33961781]; TIMM23 (IntAct/BioGRID) [PMID 32296183]; TMCO3 (BioGRID) [PMID 33961781]; TMEM161B (BioGRID) [PMID 33961781]; TMEM186 (BioGRID) [PMID 33961781]; TMEM43 (BioGRID) [PMID 33961781]; TMEM63B (BioGRID) [PMID 33961781]; TMEM68 (BioGRID) [PMID 33961781]; TMEM87A (BioGRID) [PMID 33961781]; TP53I11 (BioGRID) [PMID 33961781]; UNC93B1 (BioGRID) [PMID 33961781]; USP34 (BioGRID) [PMID 33961781]; VAC14 (BioGRID) [PMID 33961781]; XPO7 (BioGRID) [PMID 33961781]; ZDHHC20 (BioGRID) [PMID 33961781].